# Golgi to plasma membrane protein transport

Organism: Homo sapiens
Source: Gene Ontology annotations
Aspect: biological process
Evidence codes: IBA biological aspect of ancestor; IC inferred by curator; IDA direct assay; IEA electronic annotation; IMP mutant phenotype; ISS sequence or structural similarity

The directed movement of proteins from the Golgi to the plasma membrane in transport vesicles that move from the trans-Golgi network to the plasma membrane. Golgi to plasma membrane transport precedes exocytosis.

Genes annotated directly (25):
- AMN (amnion associated transmembrane protein): involved in, IDA (has input CUBN) PMID:14576052
- ANK3 (ankyrin 3): involved in, IMP PMID:17620337
- ARFRP1 (ARF related protein 1): involved in, IMP PMID:16129887; IMP PMID:19224922; IBA
- BBS1 (Bardet-Biedl syndrome 1): acts upstream of or within, IMP PMID:19150989
- BBS2 (Bardet-Biedl syndrome 2): acts upstream of or within, IMP PMID:19150989
- BLZF1 (basic leucine zipper nuclear factor 1): acts upstream of or within, IDA PMID:11739401 | involved in, IEA; IBA
- GGA1 (golgi associated, gamma adaptin ear containing, ARF binding protein 1): involved in, IDA PMID:27901063; IEA
- GGA2 (golgi associated, gamma adaptin ear containing, ARF binding protein 2): involved in, IDA PMID:27901063; IEA
- GGA3 (golgi associated, gamma adaptin ear containing, ARF binding protein 3): involved in, IMP PMID:27901063; IEA
- GOLGA4 (golgin A4): involved in, IDA PMID:15265687; IMP PMID:22705394
- GOLGA7 (golgin A7): involved in, IDA PMID:14522980; IBA
- GOLPH3 (golgi phosphoprotein 3): involved in, IMP PMID:19837035; IBA
- KIF13A (kinesin family member 13A): involved in, ISS
- KRT18 (keratin 18): involved in, IDA (has input CFTR) PMID:15529338
- MACF1 (microtubule actin crosslinking factor 1): involved in, IDA PMID:15265687
- OPTN (optineurin): involved in, IMP PMID:15837803
- PREPL (prolyl endopeptidase like): involved in, ISS; IBA
- RAB10 (RAB10, member RAS oncogene family): involved in, ISS
- RAB11A (RAB11A, member RAS oncogene family): involved in, IC PMID:25673879
- RAB11FIP3 (RAB11 family interacting protein 3): involved in, IMP (part of positive regulation of cilium assembly; part of protein localization to cilium) PMID:25673879
- RAB26 (RAB26, member RAS oncogene family): involved in, IMP PMID:23105096
- RAB31 (RAB31, member RAS oncogene family): involved in, IMP PMID:17678623; IBA
- RAB34 (RAB34, member RAS oncogene family): involved in, IDA PMID:17881736; IBA
- SPTBN1 (spectrin beta, non-erythrocytic 1): involved in, IMP PMID:17620337
- VAMP2 (vesicle associated membrane protein 2): involved in, ISS

Genes annotated directly: involved in, IBA (6):
- NSF (N-ethylmaleimide sensitive factor, vesicle fusing ATPase)
- VAMP5 (vesicle associated membrane protein 5)
- SYS1 (SYS1 golgi trafficking protein)
- PHAF1 (phagophore assembly factor 1)
- GOLPH3L (golgi phosphoprotein 3 like)
- VAMP7 (vesicle associated membrane protein 7)

Shown not to apply (1):
- GCC2 (GRIP and coiled-coil domain containing 2): involved in, IMP PMID:16885419

Identifier: GO:0043001
Parent terms: is a Golgi to plasma membrane transport; is a protein transport; is a establishment of protein localization to plasma membrane; is a protein localization to plasma membrane
